# Pentobarbital

Organism: Homo sapiens
Source: Enrichr library IDG Drug Targets 2022
Set type: protein targets of a drug or compound
Resource: https://drugcentral.org/

Genes (17):
- GABRG1 (gamma-aminobutyric acid type A receptor subunit gamma1)
- GABRA4 (gamma-aminobutyric acid type A receptor subunit alpha4)
- GABRA5 (gamma-aminobutyric acid type A receptor subunit alpha5)
- GABRA6 (gamma-aminobutyric acid type A receptor subunit alpha6)
- GABRB3 (gamma-aminobutyric acid type A receptor subunit beta3)
- GABRA3 (gamma-aminobutyric acid type A receptor subunit alpha3)
- GABRA1 (gamma-aminobutyric acid type A receptor subunit alpha1)
- GABRQ (gamma-aminobutyric acid type A receptor subunit theta)
- GABRD (gamma-aminobutyric acid type A receptor subunit delta)
- GABRG3 (gamma-aminobutyric acid type A receptor subunit gamma3)
- GABRG2 (gamma-aminobutyric acid type A receptor subunit gamma2)
- GABRB1 (gamma-aminobutyric acid type A receptor subunit beta1)
- GABRB2 (gamma-aminobutyric acid type A receptor subunit beta2)
- KCNH2 (potassium voltage-gated channel subfamily H member 2)
- GABRA2 (gamma-aminobutyric acid type A receptor subunit alpha2)
- GABRE (gamma-aminobutyric acid type A receptor subunit epsilon)
- GABRP (gamma-aminobutyric acid type A receptor subunit pi)
